Organism: Homo sapiens
Source: Harmonizome dataset TISSUES Text-mining Tissue Protein Expression Evidence Scores
Set type: tissue
Association: protein-tissue associations from automated text-mining of biomedical literature
Measurement: association by text-mining

Genes (1143):
MPO, CXCL8, ITGAM, ELANE, C5AR1, TNF, DECR1, CTSG, ICAM1, CSF2, CSF3, SELL, LTF, CXCR2, IL1B, SELP, PRTN3, CRP, SELE, CXCL1, SOD2, ALB, CXCR1, CAT, CD4,
LYZ, IL6, CCL2, CXCL5, CD34, GUSB, FPR1, CXCL2, MMP9, ITGAL, CEACAM8, TLR4, PCLAF, CCL3, CR1, BPI, SELPLG, ALOX5, FPR2, MMP8, TLR2, VCAM1, ALPG, ALPL, ALPP,
CD79A, RNASE3, IL1A, ITGB2, S100A8, IL3, CD177, PLA2G1B, CAMP, RAC2, FCGR3B, S100A9, CSF3R, FN1, FCGR1A, IL10, AZU1, SERPINA1, FCGR2A, IL17A, CXCL10, MYD88, EPX, FUT4, CD68,
BCKDHA, FCGR3A, TREM1, SLPI, GOT1, CXCL6, AKT1, PNN, ANXA1, CCL13, LTB4R, GOT2, DEFA3, PPBP, CASP3, ANXA5, GPX1, CYBA, CSN1S1, GPX4, GPX5, HMGB1, SYK, LCN2, F3,
PTGS2, KNG1, MMP2, TSPO, S100A12, ESAM, IL5, CARD17P, TGFB1, ITGA4, IL1RN, CCR2, PTAFR, NOS2, TIMP1, CCL5, PDE4A, C3, NFKBIA, HP, CXCL9, IL2, HPR, CCL4, CD19,
SLC37A4, TNFRSF1A, ACP3, PIGA, CD63, SFTPD, CCR1, LBP, CYBB, HCK, CTRL, SERPINC1, KLK8, CEBPE, STAT3, FASLG, PF4, HMOX1, RAC1, TLR9, IL4, FGR, RAC3, TAC1, MMP1,
EDA, TNFRSF1B, HLA-C, CCR5, CD55, PLG, NLRP3, SERPINB1, CD33, HSH2D, SRC, ADA, TF, PIK3CG, LYN, CD47, CCL20, ITGA2B, PLA2G4A, LTA4H, FTL, MEFV, THBD, FTH1, VNN2,
CMA1, CD44, VWF, CCL11, BAX, CXCL12, TLR5, G6PC3, DUOX1, MAPK14, JAK2, NOD2, CCR3, HBA2, F2, CALM3, CALM2, THPO, CALM1, IFNA1, CD59, MMP12, HBA1, DUOX2, CD69,
DNTT, NCAM1, CXCR3, HAX1, ADGRG6, CXCL3, MAPK10, JUN, KAT5, SPN, SIGLEC9, LGALS3, KLKB1, CCL4L1, RNASE2, CCL4L2, PI3, CFP, DEFB4A, IL1R1, NOD1, CFTR, LPO, RGMA, CP,
CDC42, PLAU, TLR7, AGER, GCA, PLAT, FPR3, PADI4, F2RL1, MMP7, GNA15, C5AR2, PTGDS, AOAH, GSR, TLR3, GNA11, SAA1, PLA2G2A, CCL7, CD38, VEGFA, NAAA, MYH9, DEFA1B,
SEBOX, MMP3, CMKLR1, IL18, DEFA1, MIF, NOS3, GGT1, INS, CTSC, CD36, G6PD, TRIM37, PPARG, DEFA4, MME, MUC5B, CD40LG, STAT1, COL17A1, PRF1, PARP1, LECT2, XDH, GJB6,
F12, SCARB2, CD86, ACE, IL13, CCL8, SERPINE1, CEACAM1, ADAM17, IL23A, FOXP3, CEACAM3, TNFSF10, C5, F2R, G6PC1, LTA, CXCR4, CYGB, MMP25, GSN, PLAUR, B2M, C3AR1, EDN1,
VAV1, SCARB1, ICAM3, ITGAD, SOCS3, RAP1A, SLC44A2, NLRC4, RDH11, PLPP6, DEFB1, B3GAT1, CXCL11, FUT7, IL2RA, GFI1, GPR135, NCF4, POMC, NT5E, DNAH8, THY1, NPS, LSP1, MGAM,
CLEC7A, GC, CYP4F3, CADM1, SIGLEC14, ADSL, BCL2L1, TLR1, CDH5, RELA, CSF2RA, PTGS1, TIMP2, CASP8, NLE1, IL11, CD14, TFRC, CD40, CCL17, ICAM2, PLA2G10, CCL22, SCGB1A1, NCF1,
SPG7, RNASEH2A, ADORA2A, GSTA1, SOD3, GSTA4, SIRPA, GPR32, GSTA3, HLA-A, LY96, TYROBP, GSTA2, CCR6, SLC11A1, DEFB103A, CTSD, MMP13, IL33, NR3C1, IL15, HLA-B, ITGB3, MYLK, CD163,
MAPK3, PGLYRP1, CCL23, BCR, CX3CR1, PTPN3, PCNA, C4A, TACR1, GZMB, PXN, FLT3, CD80, SERPINF2, CTSS, HSPA4, ARG1, NEUROD1, LMX1B, DEFB103B, IMMT, LBR, FCGR2B, ST8SIA2, IL17RA,
TXN, IFNG, PIK3C2A, ACKR1, MAPK8, SPP1, PSMA7, PTPRC, CD5, NCF1C, CSF1R, CXCL13, ITGA5, PGF, SAR1A, PROCR, DNASE1, RAP2B, GABARAP, TBXAS1, CD46, SBDS, EGFR, CALCA, TBX21,
RAB27A, HPX, IGF1, INPP5D, SFTPC, MSN, FERMT3, CCL15, RARA, LEP, TP53, AMBP, GP9, RAG1, CTSB, CLEC4E, RAB1B, CEACAM6, FGF2, LGALS1, LPCAT2, ARF3, HPSE, CASP9, STAT6,
ITGA2, RARRES2, CALR, TLR6, ATP12A, WAS, GUCY2C, ATP4A, MBTPS1, NPR1, APOE, IRAK4, NOX1, BTK, MAPKAPK2, NKX6-2, CFI, PSMC6, LOX, VSTM1, RBP3, CCL24, FFAR2, NELFCD, CLU,
HVCN1, CCL1, UMOD, GP1BA, RARS1, ADORA3, KLK1, TLR8, NCF2, CARD9, KITLG, LGALS7, MMP14, OSGEP, CDAN1, GLG1, SERPING1, CFB, EDNRA, THBS1, CHI3L1, P2RY2, SIGIRR, AAAS, SAG,
CD52, CD83, MRC1, JAGN1, EZR, MBL2, LTC4S, LCA10, VPS13B, APOA1, APCS, FCAR, GAPDH, IFNA2, ALOX12, HAND1, PTPN11, ITIH4, IL22, ARHGDIA, GLB1, PTGIR, DNM1, IL6R, CD22,
MTOR, PLCG2, TFPI, FCN1, TNFSF13B, PLD2, HOXB8, LPCAT1, TNNI3, PROK2, XCR1, P2RX7, CD99L2, IRAK1, PPARA, TRPV1, PSMD3, LUM, CSF1, MB, VPS45, PGLYRP4, SERPINA4, AP3B1, CYSLTR1,
RIPK2, PLA2G5, ANXA3, SPHK1, PML, LAMP2, LPA, F2RL3, ALOX5AP, FLOT1, DEFB104B, CCL19, IL17RC, NFKBIB, ATR, ACTG1, DEFA5, JAM3, MAP2K3, SPI1, SLC37A3, NAMPT, LDLR, EPO, CCL18,
OSM, ALOX15, VASP, CYSLTR2, TSLP, LGALS9, STX2, CCR7, NEXN, ARF1, IFNB1, DGKD, ADCY2, HSPD1, SLC25A16, GZMA, CLEC6A, PLEK, TNNT2, CYP4F2, CX3CL1, MADCAM1, HSPA1A, CLC, PAK1,
PTGDR2, CERK, FCN2, PTPRN2, LARS1, CD93, ANG, MDK, CCL21, HECA, ADRB2, COL7A1, OCLN, CLEC3B, IFRD1, MAPT, GGT2P, ITGAX, NAA50, F8, ANGPT1, ACTB, PTPRD, SDC4, BOC,
PTPN12, MED28, LAMP1, PROS1, GRK2, HBEGF, GATA3, S100A7, CISH, LAP3, RAG2, SAA2, INPP5J, SRGN, RRM1, H3-7, REL, PTGER4, MYO1F, MPL, H3-3B, H3-3A, ANPEP, GTPBP6, TYK2,
TIA1, TBXA2R, PLCB2, CD9, IL32, KRT16, FLNC, ACP2, GYPC, CD276, CST3, BCL2, EGR1, IRF3, STX4, STAT4, IGLV2-14, IRAK3, BST1, BIRC3, C1QBP, ESR1, RPS19, CCR8, SVIL,
ALK, SFTPB, CTSA, CXCL16, XCL1, PRDX6, TRAF6, PTEN, SERPIND1, CTSE, DEFA6, DOCK2, JAK1, VIP, CHIT1, RDX, GIT2, FBXL20, PSTPIP1, SMUG1, NGF, CCR4, CXCR6, CRKL, IL10RA,
HRH2, PGLYRP2, ARL14, FER, SOCS7, PTH, CD1D, SOCS5, UNC13D, CLEC5A, ZHX2, CDH1, PRAM1, DNM2, PLSCR1, NFE2L2, CCL3L1, BCL2L11, DOCK5, LATS1, ANGPT2, F11R, SPTA1, MBP, CDA,
IL1R2, NOS1, CCN2, TNC, HIF1A, ADO, PPIA, TCN1, GPR84, IFNA17, PKM, CBL, TJP1, MUC1, ANXA11, SERPINB6, ADGRE2, GRB2, FOS, TOP1, PFN4, HMGA2, CD53, CPNE2, TTR,
PSTPIP2, MASP2, AIF1, RAB12, CD24, RASGRP2, RORC, BSG, GSS, POR, FGF7, RASD1, OLFM4, PDE4B, PLA2G7, FCGR2C, SRI, PKN1, BCL2A1, FCER2, IFNA21, PTGES, FCER1G, SIGLEC8, CPB1,
PGLYRP3, DLL1, PFN1, RAI14, TXNDC17, GCLM, ADAMTS13, NCKAP1L, MERTK, PRSS3, SDC1, ADAM8, DAPK2, CAV1, TIMP3, P2RY14, NOX4, F7, ITGAE, HRH1, CPN1, PLA2G6, JAK3, CSTA, F5,
GCLC, NTN1, LRG1, CHRFAM7A, IKBKB, CTSL, CUX1, HDAC2, ANXA4, P2RY6, RRBP1, GRN, IDO1, CD7, SNX20, VCL, A2M, TRPM3, TIRAP, TLN1, PFN2, ADORA2B, TREML2, GPI, CFH,
IL33R, CPNE3, IRF5, WAPL, MAPK1, HDAC9, SLC35C1, PNP, OR10A4, MFGE8, HRAS, HLA-DRB1, TRPM2, CPA6, FXYD5, PREP, PDE7A, LCK, CD48, PTPN6, GFAP, FLT1, CKLF, SLC5A7, SERPINH1,
HBB, ROCK1, DCLK3, PTPN9, P2RY11, PPAN-P2RY11, H2AC20, CAST, H2AC18, H2AC19, CPB2, GATA2, MARCKS, CD58, CLEC4A, OR51F1, PCDH8, ADGRE5, MMP26, CD300LF, FIP1L1, MST1R, SORD, CREB1, ARHGEF12,
MPEG1, LINC01565, LRPAP1, FGF1, TREML1, C2, SMAD3, RIGI, ITGB6, H4C3, H4C2, H4C1, H4C6, H4C5, H4C4, H4C12, H4C11, H4C9, H4C8, H4C15, H4C14, H4C13, AOC3, H4C16, ENO1,
FBLIM1, TMSB4X, ITIH2, CYCS, IL17F, LEPR, ARL6IP5, REG3G, C1S, ART1, MMP10, SLC37A2, AKR1B1, PHPT1, ARF6, FCN3, RPS6KA5, USB1, GSTM1, LCP1, RAB5A, HBD, EPHX2, ARHGAP25, IL36G,
APOB, TPT1, IRF1, XIAP, RAPGEF1, KLK11, CYP2B6, CTLA4, PPIG, LALBA, GYPE, NLRP1, DYNLRB1, ADM, NOX5, HSP90AA1, CD1C, IL2RG, MLX, IKBKG, HBE1, ERBB2, TPMT, GMPS, ZNF335,
GJA1, CST4, IGLV2-8, MSRA, IRF8, PIK3CD, F10, FSCN1, DIABLO, CD209, PTPA, GZMM, S100B, HAND2, ITIH1, ODC1, HMGCR, PEPD, PARP9, PIDD1, ARRB1, PADI2, HPGD, SP100, IL9,
AKR7A3, CXCL17, LYVE1, SMPD2, HAGH, ITGB8, PREX2, GHRL, CFD, MIR223, GLS2, NLRP4, ARPP21, ITGA6, CYP2E1, CYTH1, MICAL2, CSN2, NBPF8, FES, SELENOK, IFNAR2, SIVA1, INO80D, RPS6KB1,
IFNAR1, IL17RB, MRPS7, POLR1A, GOLPH3, GZMK, FCER1A, LGALS8, AFF2, IL12B, COTL1, NUDCD2, DDIT3, TLR10, HOXD9, BCHE, SLC17A5, ITGB7, CLDN5, CXorf66, EPOR, GSTM2, NBPF10, MS4A2, MGAT5,
MGAT4C, RETN, SST, ARHGAP35, LILRA2, SAMHD1, KRT18, IGLV3-10, PROM1, ZFP30, RNASE6, DSC3, STOM, VAV3, ELP6, IGKV3-11, PGAP3, CBLIF, ABCG1, SCNN1B, PLXNC1, RAPGEF3, RNASE1, LMAN1, ATF3,
ITGB4, SMARCA2, UNC5B, CTNND1, IL7R, TADA1, NANP, MAP3K8, MET, VCP, CDIPT, P4HB, SPHK2, DSC1, PLEKHB1, TCEAL4, DDIAS, MIR9-1HG, NCAM2, ARFIP2, PKIB, CSNK2B, CHML, MORC3, MYL7,
MAK16, CLPP, SKIC2, BZW1, PYGB, PYGL, PYGM, CRYGN, GNPTG, NLRC3, DDHD2, GPLD1, CRPPA, NFKB1, IFT122, NT5C1A, GALE, YARS1, MRPL13, EHD4, SPEG, TMEM11, ZNF83, SPIC, TTL,
HDAC7, TUB, ALDH3A2, AADACL3, S100A14, DBNL, C8B, CEBPG, TUBB4B, PHLDA3, KRT9, MAMDC4, GPR176, SRXN1, SNN, ARHGEF2, PTGFRN, HYDIN, HTR7, ENTPD1, IGLV5-48, CYP4F8, CHPT1, CCRL2, REG3A,
PLGLB1, DDIT4L, FABP9, HAUS3, PDE7B, PFKM, TSKU, OPN3, P4HA2, ZCCHC7, PDE4C, HK3, CLCN3, HK1, NXT1, CYP4F12, AP2M1, RNPS1

Gene list: neutrophil
A granulocyte that is the chief phagocytic white blood cell of the blood. (BRENDA Tissue and Enzyme Source Ontology, BTO_0000130)
